SMAD protein signal transduction (GO:0060395)
Rattus norvegicus, miEAA, GO Annotations indirect mature

microRNAs (20):
- rno-let-7d-3p
- rno-miR-185-5p
- rno-miR-138-5p
- rno-miR-21-5p
- rno-let-7a-5p
- rno-miR-30b-5p
- rno-let-7c-5p
- rno-let-7b-5p
- rno-miR-129-5p
- rno-miR-503-5p
- rno-miR-92a-3p
- rno-miR-378a-5p
- rno-let-7i-5p
- rno-miR-146a-5p
- rno-miR-29a-3p
- rno-miR-200a-3p
- rno-miR-223-3p
- rno-miR-320-3p
- rno-miR-382-5p
- rno-miR-1-3p
